regulation of mRNA splicing, via spliceosome (GO:0048024)
Drosophila melanogaster, FlyEnrichr library GO Biological Process 2018

Set type: genes annotated to a Gene Ontology biological process

Genes (92):
- asf1 (anti-silencing factor 1)
- B52 (B52)
- Brr2 (Brr2 U5 snRNP complex subunit)
- bru1 (bruno 1)
- bru2 (bruno 2)
- bru3 (bruno 3)
- Caper (caper)
- CG10418 (uncharacterized protein)
- CG10445 (uncharacterized protein)
- CG11360 (uncharacterized protein)
- CG11454 (uncharacterized protein)
- CG14230 (uncharacterized protein)
- CG14641 (uncharacterized protein)
- CG2926 (uncharacterized protein)
- CG2931 (uncharacterized protein)
- CG3335 (uncharacterized protein)
- CG34334 (uncharacterized protein)
- CG4119 (uncharacterized protein)
- CG4896 (uncharacterized protein)
- CG6999 (uncharacterized protein)
- CG7879 (uncharacterized protein)
- Cpsf6 (Cleavage and polyadenylation specific factor 6)
- crn (crooked neck)
- Dbp45A (DEAD box protein 45A)
- dl (dorsal)
- Doa (Darkener of apricot)
- dom (domino)
- eIF4A (eukaryotic translation initiation factor 4A)
- fand (fandango)
- fl(2)d (female lethal d)
- hay (haywire)
- Hel25E (Helicase at 25E)
- hfp (half pint)
- HnRNP-K (Heterogeneous nuclear ribonucleoprotein K)
- how (held out wings)
- Hrb27C (Heterogeneous nuclear ribonucleoprotein at 27C)
- Hrb87F (Heterogeneous nuclear ribonucleoprotein at 87F)
- Hrb98DE (Heterogeneous nuclear ribonucleoprotein at 98DE)
- lark (lark)
- LSm-4 (Like Sm protein 4)
- Lsm11 (Lsm11)
- maca (maca)
- mbl (muscleblind)
- Mettl14 (Methyltransferase like 14)
- Mettl3 (Methyltransferase like 3)
- mub (mushroom-body expressed)
- nito (spenito)
- obe (obelus)
- pea (peanuts)
- Pep (Protein on ecdysone puffs)
- pps (protein partner of snf)
- Prp16 (pre-mRNA processing factor 16)
- Prp19 (Pre-RNA processing factor 19)
- Prp39 (pre-mRNA processing factor 39)
- Prp5 (pre-mRNA processing factor 5)
- Prp6 (pre-mRNA processing factor 6)
- ps (pasilla)
- Psi (P-element somatic inhibitor)
- qkr58E-3 (quaking related 58E-3)
- Rbfox1 (RNA-binding Fox protein 1)
- Rbp1 (RNA-binding protein 1)
- Rbp1-like (Rbp1-like)
- Rm62 (Rm62)
- Rnp4F (RNA-binding protein 4F)
- RnpS1 (RNA-binding protein S1)
- Rox8 (Rox8)
- Rrp5 (Ribosomal RNA Processing 5)
- Rsf1 (Repressor splicing factor 1)
- Saf-B (Scaffold attachment factor B)
- salm (spalt major)
- SC35 (SR family splicing factor SC35)
- SF2 (Splicing factor 2)
- Sf3a1 (Splicing factor 3a subunit 1)
- snf (sans fille)
- snRNP-U1-70K (small ribonucleoprotein particle U1 subunit 70K)
- snRNP-U1-C (small ribonucleoprotein particle U1 subunit C)
- Spf30 (Splicing factor 30)
- Spf45 (Spf45)
- sqd (squid)
- Srp54 (Splicing regulatory protein 54)
- Srrm1 (Serine-arginine repetitive matrix 1)
- Sxl (Sex lethal)
- Tnpo-SR (Transportin-Serine/Arginine rich)
- tra2 (transformer 2)
- trv (trivet)
- tst (twister)
- tsu (tsunagi)
- U2af38 (U2 small nuclear riboprotein auxiliary factor 38)
- U2af50 (U2 small nuclear riboprotein auxiliary factor 50)
- vir (virilizer)
- x16 (x16 splicing factor)
- Ythdc1 (YTH domain containing 1)
